ZNF676 (zinc finger protein 676)
Homo sapiens, ChEA3 tissue library, other lower GI

Content: genes co-expressed with the factor in samples of this tissue

Co-expressed genes (300):
TIGD7, RFX3, MTX3, ZNF214, ZBTB26, ZNF92, ZNF727, BCLAF1, ZNF728, FGFR1OP2, SFPQ, ZDHHC17, ZNF107, ZNF117, ZNF182, EFCAB7, IFT80, BMI1, TTC14, ZNF354C, BNIP3P26, AC007000.10, SRSF10, DPY19L2P1, SLC25A36,
TMEM123, DSCC1, DDX6, CCNJ, SYNCRIP, ZNF770, TRIM60P18, B3GALNT1, NFYB, TAS2R20, ZFYVE16, CATSPERE, TIA1, RP11-724O16.1, CHIC1, CTD-2623N2.3, POLI, SMC6, AC004004.2, PDE6C, RP11-611L7.2, CCDC82, FBXO11, ENPP5, DCAF17,
ZNF726, RP11-526D8.11, PABPC4L, FMR1, RPE, HNRNPU, EIF3EP1, ZNF721, SOCS4, RBAK, CBR4, VN1R85P, ZBED8, CEP85L, TRUB1, WDR35, ZNF326, ZNF300, C18orf54, TRNT1, IPO7, RP3-382I10.7, NUDT21, WDR5B, RP11-382D8.3,
RP3-468K18.6, ACSBG2, GXYLT1, CASD1, AC008914.1, ZRANB2, DCUN1D4, TAF1A, CYYR1, ZBTB33, GTF2A1, RP13-210D15.8, LRRC70, BNIP3P17, CGGBP1, FOXD4L5, SUV39H2, G2E3, RP11-678L1.1, ZNF25, BBS10, INSL4, ZFP2, FAM76B, SMARCAD1,
RP11-474D14.2, RBM26, XPO1, GOPC, ZNF84, PCDHB12, ZNF680, PPP1CB, DHX36, INTS2, RP11-210N13.1, ATG4C, DDX17, AC026348.1, ERI1, VN1R83P, ALG10B, SPCS3, EPM2AIP1, GNPDA2, RCHY1, ZNF732, SEPTIN14, MYBL1, RFXAP,
ATRX, MIER1, ZNF781, SPIN3, CTD-2561J22.2, TUBE1, AACSP1, NUFIP2, POLR2KP1, CDH12P2, ZBTB6, STAM2, UBA5, U2SURP, ZNF572, PURB, TRIM23, RP11-64D22.1, ZNF204P, PHF6, THOC1, ZNF670, RANBP6, TRMT13, APPL1,
CNOT7, QKI, CHORDC1, CMTM6, ZNF878, RBBP4, TOP2B, NIPSNAP3B, RNF138, OSTCP1, USP1, NHLRC3, ZNF624, YAP1, PTAR1, TLCD4-RWDD3, KLHDC1, SPDYA, PMS1, ZBTB41, GOLGA8J, CTD-2062F14.2, ZNF709, DPY19L2, RANP4,
DNAJB14, ELMOD2, SOHLH2, FAM13B, MYEF2, MIS12, CARF, MBTD1, FAR1, ZFP28, RP11-258C19.4, RP11-488L18.4, ANKRD26P4, NHS, FAM199X, CBFB, RNF146, SMARCA5, GPR135, BNIP3P39, MRE11, ZNF441, RP11-686D22.3, ZNF736, AEBP2,
RP11-517P14.7, MANEA, TLK1, TMEM106B, ALG6, CRYZP1, NAP1L1, CLHC1, SPATA2P1, MICU3, RP11-562I5.1, CCP110, G3BP1, IGIP, JRKL, RP11-478C6.6, PPP2R5E, ZNF730, ZNF812P, OXR1, HECTD2, GPR180, RP11-242D8.2, CPSF6, YWHAZP4,
ZNF181, UBA6, ZNF10, VPS26A, AP1S2, GABPA, PCNP, ARL6, LZTFL1, RP11-192M23.1, EED, SCAF11, TRAPPC6B, GPR85, POT1, HDAC2, CHML, NMD3P1, HNRNPH1, SET, DCAF16, FUT9, RP11-255H23.5, ZNF37BP, GLYAT,
MSANTD2, SMIM13, ZNF443, TAS2R14, IMPACT, TFAM, RP11-798G7.4, AZIN1, WDR36, PAN3, SLC25A40, SYCP2, ZNF510, SIRT1, CTC-493P15.2, MOB1B, NAA16, TRIM33, SAMD3, SLC68A2P, RP11-995C19.2, NXT2, HLTF, HAUS6, CLK4,
MYSM1, CTDSPL2, PDIK1L, ETAA1, TTC33, VN1R108P, RCBTB2, ZNF24, AC073415.2, NOXRED1, PRKAR1A, PTGES3P2, TMEM167A, UFM1, CUL5, GTF2H2C_2, DENR, DCK, ZNF195, TRAPPC13, ACTR2, TAS2R6P, DIMT1, RP11-814E24.3, KIAA1586
